Organism: Homo sapiens
Source: MSigDB 2026.2.Hs, KEGG MEDICUS pathways

Members (5):
TGM1 EVPL TGM5 IVL PPL

Set: KEGG_MEDICUS_REFERENCE_CLOSSLINKING_OF_ENVOPLAKIN_PERIPLAKIN_AND_INVOLUCRIN
Pathway Definition from KEGG: IVL -- TGM1,TGM5 -> (IVL+EVPL+PPL). Closslinking of envoplakin, periplakin and involucrin. Pathway ID: N01923. Pathway type: Reference. Pathway class: nt06545 Cornified envelope formation.
Exact source: N01923
